# RSPO3

Organism: Homo sapiens
Source: Harmonizome dataset Pathway Commons Protein-Protein Interactions
Set type: interacting protein
Association: protein-protein associations from low-throughput or high-throughput protein-protein interaction data
Measurement: association by data aggregation

R-spondin 3. This gene belongs to the R-spondin family. The encoded protein plays a role in the regulation of Wnt (wingless-type MMTV integration site family)/beta-catenin and Wnt/planar cell polarity (PCP) signaling pathways, which are involved in development, cell growth and disease pathogenesis. Genome-wide association studies suggest a correlation of this gene with bone mineral density and risk of fracture. This gene may be involved in tumor development. [provided by RefSeq, Jul 2013] (NCBI Entrez Gene Database, 84870)

Genes (5):
- LGR4 (leucine rich repeat containing G protein-coupled receptor 4)
- EEA1 (early endosome antigen 1)
- RNF43 (ring finger protein 43)
- ZNRF3 (zinc and ring finger 3)
- RSPO1 (R-spondin 1)

Link: http://www.ncbi.nlm.nih.gov/gene/84870
